GO0051591 response to camp
Homo sapiens, miEAA, miRWalk GO mature

microRNAs (86):
hsa-let-7a-5p, hsa-let-7b-5p, hsa-let-7e-5p, hsa-miR-1-3p, hsa-miR-101-3p, hsa-miR-106b-5p, hsa-miR-10a-5p, hsa-miR-1226-3p, hsa-miR-124-3p, hsa-miR-125a-5p, hsa-miR-128-3p, hsa-miR-133a-3p, hsa-miR-140-5p, hsa-miR-143-3p, hsa-miR-145-5p, hsa-miR-146a-5p, hsa-miR-149-5p, hsa-miR-155-5p, hsa-miR-15a-5p, hsa-miR-16-5p, hsa-miR-17-5p, hsa-miR-181a-5p, hsa-miR-181b-5p, hsa-miR-181c-5p, hsa-miR-181d-5p,
hsa-miR-182-5p, hsa-miR-183-5p, hsa-miR-186-5p, hsa-miR-18a-3p, hsa-miR-191-5p, hsa-miR-192-5p, hsa-miR-193b-3p, hsa-miR-196a-5p, hsa-miR-196b-5p, hsa-miR-197-3p, hsa-miR-199a-3p, hsa-miR-199a-5p, hsa-miR-19b-3p, hsa-miR-200a-3p, hsa-miR-204-5p, hsa-miR-206, hsa-miR-20a-5p, hsa-miR-21-5p, hsa-miR-215-5p, hsa-miR-218-5p, hsa-miR-222-3p, hsa-miR-224-5p, hsa-miR-23b-3p, hsa-miR-24-3p, hsa-miR-26a-5p,
hsa-miR-26b-5p, hsa-miR-29a-3p, hsa-miR-29b-3p, hsa-miR-29c-3p, hsa-miR-301a-3p, hsa-miR-302b-3p, hsa-miR-302d-3p, hsa-miR-30a-5p, hsa-miR-320a-3p, hsa-miR-324-3p, hsa-miR-326, hsa-miR-328-3p, hsa-miR-335-5p, hsa-miR-342-3p, hsa-miR-34a-5p, hsa-miR-34b-5p, hsa-miR-34c-5p, hsa-miR-361-5p, hsa-miR-375-3p, hsa-miR-378a-3p, hsa-miR-378a-5p, hsa-miR-423-5p, hsa-miR-449a, hsa-miR-484, hsa-miR-615-3p,
hsa-miR-629-5p, hsa-miR-663a, hsa-miR-744-5p, hsa-miR-765, hsa-miR-766-3p, hsa-miR-877-3p, hsa-miR-877-5p, hsa-miR-92a-3p, hsa-miR-92b-3p, hsa-miR-93-5p, hsa-miR-98-5p
